TAL1 (TAL bHLH transcription factor 1, erythroid differentiation factor)
Homo sapiens, ChEA3 tissue library, adipose

Content: genes co-expressed with the factor in samples of this tissue

Co-expressed genes (300):
ERG, ADGRF5, MYO5C, DIPK2B, PARM1, TMC7, BTNL9, RBM5, SCN4A, KLHL3, ABLIM3, PECAM1, LDB2, CD300LG, NDRG2, LNX1, ANKRD29, AIF1L, MAN2A2, EZH1, PRPF3, SEC14L1, FLT1, JAM2, AQP7,
POGZ, SHE, GIMAP8, ABO, KLF8, CDH5, PRKCH, TIE1, SEMA6A, SHROOM4, RBM6, MTUS1, PTPRB, SPARCL1, RAPGEF3, ESAM, TRIM52, ECHDC2, CASP10, SLC60A1, AMY2B, MYCT1, FGD5, SEC31B, ARHGEF15,
NOTCH4, DOCK9, PDE2A, S1PR1, LMO2, PKP4, RP11-96C23.11, RRN3P1, SV2B, GPIHBP1, CCL14, ROBO4, INTS3, SLC6A16, ZNF875, MEOX2, ARHGEF7, ALS2CL, APOL3, CD93, CD34, SUN1, EEF2K, PER3, SCN11A,
CENATAC, SH3BGRL2, EMCN, NEURL1B, ABLIM1, NASP, DGKE, NEK3, HOXB3, EFCAB14, LY6G5B, GABRE, CAPN11, LAMA3, CYYR1, ZNF662, NLRP1, C6orf141, ZNF366, DSG2, NEIL1, NOSTRIN, GOLGA6L5P, DMTF1, RHOJ,
SEPTIN7P2, GATAD1, LRRC8C, AFDN, POU6F1, GIMAP6, EPB41L4A, RP11-693N9.2, NCBP3, A2M, MARK1, PNN, FLI1, ZNF275, TM4SF18, CIDEB, RBM25, MMRN2, NKTR, UPF3A, ADCY4, GPRASP1, PTPN18, EPAS1, GOLGA8N,
FAM107A, FAM13A, CTD-2224J9.8, PIGL, STAT5B, ZMAT1, LRCH1, GIPC3, NMNAT2, SOX7, EPB41L2, HLA-E, RAPGEF5, TEK, GIMAP5, EMP2, BCL6B, SCN4B, PHC1, MT-ND4, CEP68, CALM1, PTPRM, PGM5, TDRP,
DPY19L2, IKBKB, ADGRL4, CBX7, OGA, PPP1R13B, HERC2P9, KCNIP2, LUC7L, FAXDC2, CA4, CNTNAP3B, GOLGA8A, EFNA1, TTLL3, KIAA1671, SLC25A27, NUP214, GPRC5B, ALDH2, CARD8, KCNJ8, PIK3R3, DCAF5, MT-ND1,
CFAP44, ZNF251, GSTM2, MOB3B, ACCS, FXYD6, KDR, C1orf115, FOXJ3, ADRB2, BEND7, ADGRG1, RBPMS, MFNG, AHSA2P, USP4, GABBR1, ANKS1A, IRAG2, PNISR, C2CD2, MT-ND2, AP000347.2, RNPC3, RBMS2,
ANO1, RBM17, LDLRAD2, GOLGA8J, SEC16B, CHKB, APBB2, STX16, PAN2, PPP1R3E, MLKL, ZNF83, MT-CYB, ADCY6, VASH1, DDX17, COL25A1, RPAIN, MPHOSPH8, NPIPB5, FAM184A, ARAP3, MYLIP, HEY1, CEP112,
FUT1, SNX1, UACA, PHKA2, CDK5RAP3, MAGI1, USHBP1, ECSCR, GARRE1, SEPTIN4, ITFG2, CCM2L, DAAM2, MFSD6, TSPAN18, HSD17B13, RIMKLB, FRY, TMEM150C, NOL4L, PCED1B, KANSL3, TNN, RCSD1, FNBP4,
ITSN1, RGS5, ANKRD20A4P, NXF1, ZNF700, PALMD, ANKRD10, CCDC85A, CRY2, IFNAR2, TMEM273, GGA2, MDC1, ZNF160, RASGRF2, TACC1, DOC2B, CEP95, GYG2, XAF1, RIPK3, MLLT6, RGL2, YTHDC1, PLEKHH2,
PCDH1, PCGF3, STARD9, ETS1, SH3BP5, ZNF204P, GNAL, CWC25, RBP7, MCF2L, HSPA12B, VIP, LHFPL6, PRELP, CTNND1, MT-CO1, MEOX1, ARGLU1, MAPT, ATF7, DPY19L2P1, DAPK2, ZNF266, LUC7L3, SNRK
